Human papillomavirus type 163 E2 (gene: E2)
Homo sapiens, Enrichr library Virus-Host PPI P-HIPSTer 2020

Set type: human proteins that interact, or are predicted to interact, with a virus or viral protein
Resource: http://phipster.org/

Genes (43):
- ARHGEF4 (Rho guanine nucleotide exchange factor 4)
- ATM (ATM serine/threonine kinase)
- BAG3 (BAG cochaperone 3)
- BRCA1 (BRCA1 DNA repair associated)
- BRD4 (bromodomain containing 4)
- BRDT (bromodomain testis associated)
- CD8A (CD8 subunit alpha)
- CDK2 (cyclin dependent kinase 2)
- CSNK2A1 (casein kinase 2 alpha 1)
- CTNNB1 (catenin beta 1)
- DIAPH1 (diaphanous related formin 1)
- ENAH (ENAH actin regulator)
- ESR1 (estrogen receptor 1)
- EVL (Enah/Vasp-like)
- EZR (ezrin)
- FASLG (Fas ligand)
- FMNL1 (formin like 1)
- FN1 (fibronectin 1)
- GRB2 (growth factor receptor bound protein 2)
- GSK3B (glycogen synthase kinase 3 beta)
- HSP90AA1 (heat shock protein 90 alpha family class A member 1)
- LILRB1 (leukocyte immunoglobulin like receptor B1)
- LRRK2 (leucine rich repeat kinase 2)
- PDE4D (phosphodiesterase 4D)
- PFAS (phosphoribosylformylglycinamidine synthase)
- SFN (stratifin)
- SRC (SRC proto-oncogene, non-receptor tyrosine kinase)
- SRPK2 (SRSF protein kinase 2)
- STAT1 (signal transducer and activator of transcription 1)
- STAT3 (signal transducer and activator of transcription 3)
- SYVN1 (synoviolin 1)
- TARS1 (threonyl-tRNA synthetase 1)
- U2AF2 (U2 small nuclear RNA auxiliary factor 2)
- VARS1 (valyl-tRNA synthetase 1)
- VCAM1 (vascular cell adhesion molecule 1)
- WASF1 (WASP family member 1)
- YLPM1 (YLP motif containing 1)
- YWHAB (tyrosine 3-monooxygenase/tryptophan 5-monooxygenase activation protein beta)
- YWHAE (tyrosine 3-monooxygenase/tryptophan 5-monooxygenase activation protein epsilon)
- YWHAG (tyrosine 3-monooxygenase/tryptophan 5-monooxygenase activation protein gamma)
- YWHAH (tyrosine 3-monooxygenase/tryptophan 5-monooxygenase activation protein eta)
- YWHAQ (tyrosine 3-monooxygenase/tryptophan 5-monooxygenase activation protein theta)
- YWHAZ (tyrosine 3-monooxygenase/tryptophan 5-monooxygenase activation protein zeta)
